Organism: Homo sapiens
Source: ChEA3 tissue library, innate immunity
Content: genes co-expressed with the factor in samples of this tissue

Co-expressed genes (300):
FAM174C, RCE1, BSG, SCAMP3, THAP7, SMIM7, NAXE, DRG2, BOLA2B, SMUG1, UQCR10, ECHS1, ZHX1-C8orf76, NOP16, ZBTB49, PPP1CA, CWC15, PREB, ALG1, INTS15, MED31, PCBD1, TMA16, ALDH4A1, PSMG2,
ANKRD39, SIGLEC17P, LRPAP1, RNF121, NCBP2AS2, SDR39U1, TOR1A, CLYBL, HGH1, SUMF2, VAMP3, SUGT1P3, LRRC47, TNNI2, PPIB, G6PC3, ING2, STRA13, CSTF1, ALDH1B1, SNAPC5, SLC35E4, RPP14, EMC7, RP11-1021N1.1,
SLC35B1, RPS19BP1, HCG4P5, AAMP, ISCU, FKBP1C, FDX2, C19orf25, SHLD3, TMEM14B, RRAS, RAB8A, EPM2A, C15orf61, CDK2AP2, AC104532.2, MED8, CYB5R1, XXBAC-BPG181M17.5, VPS33B, TMED4, NSUN4, C2orf69, CCDC107, UBXN8,
HAGH, SRD5A3, HEATR3, MAN2B2, CCDC106, GAPDHP61, TOMM6, HINT2, NTNG1, DPCD, AC027612.6, SPATA20, GLYCTK, STBD1, RNASEL, SERGEF, LRRC37A5P, SIGLEC7, AC018755.18, TTI1, SIGLEC11, PDCD2L, HMGN2P4, FKBP7, POLDIP2,
SH3GL1, GTF2H1, EDEM2, DEMA1, PPP2R1B, PFDN2, ZNF343, IMP3, IFI27L1, ERG28, TXNDC9, YKT6, IDNK, ATP6V1E1, UTP3, IGHMBP2, UBA3, FDX1, IER3IP1, AP1S1, HCFC1R1, ABHD14A-ACY1, TAF12, PNPLA3, NUDT8,
CDIP1, COMMD2, ANGEL1, MED29, AIF1, HYAL2, TSNARE1, RNF126, MS4A4A, MARK2, DPH3, TXNDC12, PSMD7, MTCO1P15, DUSP28, SETD9, RP11-613M10.9, ZNF35, PCGF1, TATDN1, SDF2, ATG4C, POLR2H, ADK, ATG13,
PMS2P4, ERCC3, TMEM42, LSM1, HSD17B1, C9orf85, LSM4, CRIPT, TPCN2, ACTR1B, DEPDC7, GRWD1, TMEM35B, PSMD13, LAMTOR1, EGLN1P1, CCDC25, QPCT, BOLA2, ZNF708, INHCAP, RARS1, ARV1, UBE2M, PMVK,
MOK, POLM, AMDHD1, HAGHL, SRPRA, IVNS1ABP, IPO5P1, DCTPP1, SSR4, MTX1, TRMT112, CREG1, LSM2, MED18, NPAT, MAP10, STX16, MAIP1, POLE4, COQ8B, ARL16, DPP3, POMC, LAIR1, POTEJ,
SDHA, DHX37, PEMT, RBM42, TSLIG2, GOT2, GPR108, PIGBOS1, UBE2L5, HSPA14, HTR7P1, BAP1, OGFOD2, ABHD16A, ARMC6, PIP4P2, TYROBP, CTSA, PRICKLE4, MADCAM1, MESD, POLD4, PGA3, TIMM10B, SPATC1L,
KCNN4, ARFRP1, ELAC2, MTATP8P2, PANK2, TMEM143, MMGT1, LAPTM5, ZNF43, MRPL9, GON7, CCDC137, DNAJC17, MRPL40, SCAP, DZANK1, RPL23P2, C11orf24, CFAP68, GSTT1, MYG1, SCIMP, ZMYND12, ZNF713, PIP5KL1,
LPCAT4, HSPBP1, CNNM3, TOX4P1, UNC50, AC090958.1, LACTB2, GLB1, ZNF420, P2RX4, HIBCH, CAMKK1, GLRX3, RP11-80H5.5, GPR143, SAC3D1, IGFBP6, RSPH3, AC000367.1, UFC1, MYL5, ELOVL1, RTN2, CIB1, EMC1,
HCCS, GOPC, ATP6V1F, AIG1, VSIG10L, RABEPK, B3GNT8, TRAPPC5, KDSR, PTPN23, TCEAL1, MRPL37, SMIM29, CD99, MRS2, TMSB4XP4, RP11-529H22.1, ADCK5, CDA, PEX14, NDUFAF6, SYS1, RP11-554D14.2, NDUFS8, ZNF398

Transcription factor: THAP4 (THAP domain containing 4)
